hyperprolinemia type 1
Homo sapiens, Alliance of Genome Resources disease annotations

A hyperprolinemia that has material basis in homozygous or compound heterozygous mutation in the proline dehydrogenase gene on chromosome 22q11.

Identifier: DOID:0080542
Synonyms: HPI; Hyperprolinemia Type I; HYRPRO1; proline dehydrogenase deficiency; proline hydrogenase deficiency; proline oxidase deficiency
Parent terms: is a autosomal recessive disease; is a hyperprolinemia
Evidence codes: IAGP association of genotype and phenotype; IEA electronic annotation

Associated genes (1):
- PRODH (proline dehydrogenase 1): implicated, IAGP | implicated via orthology, IEA based on slgA (Dme)
